Organism: Homo sapiens
Source: Harmonizome dataset HMDB Metabolites of Enzymes
Set type: metabolite
Association: protein-metabolite associations by manual literature curation
Measurement: association by literature curation

Genes (34):
- APOA1 (apolipoprotein A1)
- APOA4 (apolipoprotein A4)
- APOA5 (apolipoprotein A5)
- APOB (apolipoprotein B)
- APOC3 (apolipoprotein C3)
- APOE (apolipoprotein E)
- CD36 (CD36 molecule (CD36 blood group))
- CEL (carboxyl ester lipase)
- CES1 (carboxylesterase 1)
- CETP (cholesteryl ester transfer protein)
- CPT1A (carnitine palmitoyltransferase 1A)
- CPT1B (carnitine palmitoyltransferase 1B)
- CPT2 (carnitine palmitoyltransferase 2)
- DGAT1 (diacylglycerol O-acyltransferase 1)
- DGAT2 (diacylglycerol O-acyltransferase 2)
- LIPA (lipase A, lysosomal acid type)
- LIPC (lipase C, hepatic type)
- LIPE (lipase E, hormone sensitive type)
- LIPF (lipase F, gastric type)
- LIPG (lipase G, endothelial type)
- LPL (lipoprotein lipase)
- MGLL (monoglyceride lipase)
- MOGAT1 (monoacylglycerol O-acyltransferase 1)
- MOGAT2 (monoacylglycerol O-acyltransferase 2)
- MOGAT3 (monoacylglycerol O-acyltransferase 3)
- MTTP (microsomal triglyceride transfer protein)
- P4HB (prolyl 4-hydroxylase subunit beta)
- PLB1 (phospholipase B1)
- PNLIP (pancreatic lipase)
- PNLIPRP1 (pancreatic lipase related protein 1)
- PNLIPRP2 (pancreatic lipase related protein 2 (gene/pseudogene))
- PNPLA3 (patatin like domain 3, 1-acylglycerol-3-phosphate O-acyltransferase)
- PNPLA4 (patatin like domain 4, phospholipase and triacylglycerol lipase)
- SLC27A1 (solute carrier family 27 member 1)

Gene set: TG(18:1(9Z)/20:3n6/20:3(5Z,8Z,11Z))
Link: http://www.hmdb.ca/metabolites/HMDB50063
